GO term: pronuclear migration
Species: Danio rerio
Database: Gene Ontology annotations
Description: The directed movement of the male and female pronuclei towards each other prior to their fusion.
Identifier: GO:0035046
Parent terms: is a nuclear migration; part of single fertilization
Aspect: biological process
Evidence codes: IDA direct assay; IMP mutant phenotype

Genes annotated directly (1):
- irag2 (inositol 1,4,5-triphosphate receptor associated 2): acts upstream of or within, IMP PMID:22542100 | involved in, IDA PMID:22542100
